Organism: Rattus norvegicus
Source: Gene Ontology annotations
Aspect: biological process
Further genes annotated only to more specific terms: 739
Evidence codes: IDA direct assay; IEA electronic annotation; IMP mutant phenotype; ISO sequence orthology; ISS sequence or structural similarity; NAS non-traceable author statement; TAS traceable author statement

Genes annotated directly (16):
- Add1 (adducin 1): involved in, NAS PMID:8543181
- Add2 (adducin 2): involved in, IMP PMID:2059221
- Clcn3 (Cl-/H+ antiporter 3): involved in, IDA PMID:10915634
- Fxyd3: involved in, NAS PMID:10950925
- Gabrb1 (gamma-aminobutyric acid type A receptor subunit beta1): involved in, IMP PMID:2540033; IEA
- Glra1 (glycine receptor, alpha 1): involved in, IEA; ISO; ISS PMID:2155780
- Glrb (glycine receptor, beta): involved in, IEA; ISO; ISS PMID:8717357
- Grik4 (glutamate ionotropic receptor kainate type subunit 4): involved in, TAS PMID:7527545; IEA
- Kcnj1 (potassium inwardly-rectifying channel, subfamily J, member 1): acts upstream of or within, ISO
- Kcnn2 (potassium calcium-activated channel subfamily N member 2): acts upstream of or within, ISO
- Lasp1 (LIM and SH3 protein 1): involved in, IDA PMID:10806114
- Pllp (plasmolipin): involved in, IDA PMID:7929173
- Slc12a5 (solute carrier family 12 member 5): involved in, IEA; ISO
- Slc12a6 (solute carrier family 12, member 6): involved in, IEA; ISO
- Tspo (translocator protein): involved in, IDA PMID:14726306
- Wnk1 (WNK lysine deficient protein kinase 1): involved in, ISS; ISO

Genes annotated directly: involved in, IEA (183):
Kcng1, Chrna2, Kcnq5, Gabrr1, Kcnh2, Kcnh8, Kcna1, Kcne1, Cngb1, Fxyd1, Cacna1g, Tmem266, Trpv1, Ryr1, Cngb3, Hcn4, Trpc5, Gabrr3, Gabrr2, Ryr2, Slc12a3, Glra2, Grin3a, Htr3a, Kcna3,
Trpm3, Trpm2, Grin2c, Cacna1c, Chrnd, Kcnu1, Slc12a4, Kcnc2, Grin3b, Catsper3, Grin2d, Kcnc4, Chrna10, Glra3, Scn1a, Grid1, Kcna6, Sfxn2, Cnga2, Chrna5, Gria4, Gabrg1, Kcnh3, Kcnd2, Kcna4,
P2rx6, Gabrd, Sfxn3, Kcna10, Scn4a, Cacna1a, Scn10a, Nalcn, Cftr, Kcnh1, Tpte2, Cacna1d, Scn11a, Sfxn4, Trpv4, P2rx7, Chrnb4, Grin1, Gria1, Kcnf1, Itpr3, Chrna9, Gabrq, Grid2, Gabra1,
Chrnb3, Chrne, Trpv3, Kcnd1, Scn5a, Cacna1b, Gabrg2, Trpv6, Itpr2, Kcne3, Tpcn1, Sfxn1, Chrng, Cnga4, Scn3a, Grik5, Kcne5, Kcnv2, Kcns3, Gabra5, Chrna3, Kcna5, Chrna1, Slc12a8, Grik3,
Cacna1e, Kcnv1, Hcn2, Scn7a, Slc12a2, Kcne4, Kcnd3, Gabra3, Tpcn2, Kcnb2, Slc9c1, Kcnq3, Kcng3, Kcnc3, Hcn3, Chrnb1, P2rx5, Gabrp, Cacna1s, Kcne2, Kcnq2, Gabrb3, Kcnq4, Trpm1, Gabra6,
Slc12a9, Grik1, Itpr1, Kcna7, Gabrb2, Chrnb2, Cnga1, Glra4, Kcnb1, Trpv5, Kcnh6, Slc12a7, Chrna4, Ryr3, P2rx2, Htr3b, Gabra2, Sfxn5, Grin2b, Trpm4, Gabra4, Kcnc1, Trpc4, Scn2a, Grik2,
Kcnq1, Cacna1f, Scn8a, Cnga3, Slc12a1, Kcnh7, Trpv2, Trpa1, Cacna1h, Gria2, Slc9c2, Kcng4, Kcna2, Kcnh4, Catsper1, Grin2a, Gabre, Gabrg3, Catsper2, Fxyd2, Gria3, Kcns2, Kcns1, P2rx4, Cacna1i,
Kcnh5, Catsper4, Scn9a, Kcng2, Hcn1, Hvcn1, Chrna6, Kcnma1

Genes annotated directly: acts upstream of or within, ISO | involved in, IEA (4):
- Chrna7 (cholinergic receptor nicotinic alpha 7 subunit)
- P2rx1 (purinergic receptor P2X 1)
- P2rx3 (purinergic receptor P2X 3)
- Slc4a5 (solute carrier family 4 member 5)

Shown not to apply (1):
- Aqp11 (aquaporin 11): involved in, IDA PMID:16650285; ISO

GO term: monoatomic ion transport
The directed movement of a monoatomic ion into, out of or within a cell, or between cells, by means of some agent such as a transporter or pore. Monatomic ions (also called simple ions) are ions consisting of exactly one atom.
Identifier: GO:0006811
Parent terms: is a transport
Child terms with annotated genes: monoatomic cation transport (811); monoatomic anion transport (154); monoatomic ion transmembrane transport (813)
